Gene set: MAX
Organism: Homo sapiens
Source: Harmonizome dataset ENCODE Transcription Factor Targets (part 3 of 4)
Set type: transcription factor
Association: target gene-transcription factor associations by binding of transcription factor near transcription start site of gene
Measurement: transcription factor DNA-binding by ChIP-seq
MYC associated factor X. The protein encoded by this gene is a member of the basic helix-loop-helix leucine zipper (bHLHZ) family of transcription factors. It is able to form homodimers and heterodimers with other family members, which include Mad, Mxi1 and Myc. Myc is an oncoprotein implicated in cell proliferation, differentiation and apoptosis. The homodimers and heterodimers compete for a common DNA target site (the E box) and rearrangement among these dimer forms provides a complex system of transcriptional regulation. Mutations of this gene have been reported to be associated with hereditary pheochromocytoma. A pseudogene of this gene is located on the long arm of chromosome 7. Alternative splicing results in multiple transcript variants. [provided by RefSeq, Aug 2012] (NCBI Entrez Gene Database, 4149)
Link: http://www.ncbi.nlm.nih.gov/gene/4149

Genes, continued:
ILDR2, LRIG3, ERO1B, MANBA, LIMA1, METRN, MAL2, BAIAP3, ITPKC, CHL1, BBS12, COL5A2, LRGUK, COL21A1, ACTB, GTF3C4, MIR206, GAGE5, LOC286437, CAMK2N2, MTCH2, LYPLA1, HSD11B1L, DDX60, DENND10,
DGKQ, GATAD2B, IL4R, ADRA2B, LMOD1, DUSP11, CMPK1, CACYBP, LARP1, NUP93, GPRASP1, C17orf75, APC2, HINFP, LY6D, ACAP3, KIAA0930, LINC01600, LOC728175, EIF2S2, CASP6, NT5DC3, H3-3B, GLUL, DENND10P1,
AFAP1L1, MCL1, LOC653160, GIPC1, CMC2, PGCKA1, LARP6, HSPA5, GLYCAM1, NCAM1, C11orf21, CACNA1E, LETM1, LMO7, LYL1, NT5C2, CREB1, CLEC6A, MSRB3, CREBRF, IFI27, CRELD2, ERO1A, CPT1A, METRNL,
NGB, INTS1, GGH, ANKRD40, CFH, DMTN, MLEC, MIR4540, GPATCH8, GPR3, GPCPD1, ASPG, H2BC5, LOC100128714, ACAD9, LOC100533997, CGB7, CDK11B, COX8A, KCNK2, AKNA, NUTM1, NCKAP1, LINC00526, MIR181D,
FGF23, LUZP2, ASRGL1, FAM217A, LTV1, GLIPR1, AGTRAP, NOMO2, H2BC10, MSH4, ACTR8, EPB41L4A, KDM4D, AQR, GPR35, CAPN15, CYB5D1, GRPEL2, KIF20B, DNAJB6, MAPK4, FRAT2, SLF1, MIR4632, C4BPB,
NBR2, ASPH, KCNA2, LCA5, CHGB, FGF10, CFAP91, ARRDC2, HGH1, GRAMD1B, ASPM, CDRT7, KCNN2, CACNA2D1, HIF1A-AS2, FCER2, CFAP184, MIR3679, CIBAR1-DT, CLEC16A, AP1G2, FAM131C, GLB1, LRRN4, DLGAP1,
KPNA3, NCR3LG1, OAZ1, LOC100499194, LOC100506990, LGALS8, ANKRD20A5P, MYNN, EEA1, DEDD, ECSCR, BCRP2, BIRC6, MLC1, ARHGAP11B, LOC283693, RBIS, IRS2, LOC284798, GDPD4, CLDN15, C2orf68, DPH1, CHGA, GPX5,
ATP6V1F, ADAMTSL2, KCNMB2, CRTC3, CORO2B, CCNL1, DCDC1, DEFB135, GSK3B, ITPR1, GAGE7, ADNP2, ILK, ATG16L2, NUS1, CD276, LINS1, IFITM1, CRNN, CDAN1, AHNAK2, LINC00265, NAALAD2, MIAT, BLZF1,
CA2, A4GALT, BPESC1, CEP70, GRHL3, LMTK2, APBA1, HAGHL, ATXN3, MIR18A, MIR3150A, KIRREL3-AS3, AMOT, CLTA, NCF1, F7, CCT6A3P, LYPLA2, GPR149, FAM20C, TOGARAM2, LOC152225, LOC100289656, EMP2, MTRF1L,
DOK3, FBXO42, NCKIPSD, ENO2, CHPF2, ASTL, CS, FRRS1L, DDX20, MIR3936HG, MISO1, FUNDC2P2, OCIAD1, INO80D, GTPBP3, LIPH, HAUS1, KCNA6, UQCC4, CCDC60, ENDOV, MIR3621, LOC100132111, FLJ36777, FNBP1,
MDFI, CATSPER4, C22orf46P, SPMIP3, GLA, NIT1, BBS4, KRT23, LOC647323, LOXHD1, METTL13, MIR374A, LNPEP, H2BC4, CANT1, LINC01555, MMUT, EIF4A2, LOC441666, MIR548AN, DNAJC15, IRF2BP1, MIR135B, LRP1, C21orf58,
CBX4, EPHA7, EPOR, GBA1LP, ICOSLG, ABHD14A, AFF1, KRT17, FRG1, ALKBH2, HID1, LINC02817, DCAF8, GNGT2, CERS2, MIR126, GPM6B, GDAP2, CTDSPL2, DIO2, LIPA, MINAR1, NCOA4, ATG12, CERCAM,
ACO1, MRPL44, CTBP2, GRM2, NR2E1, BAG6, COQ6, XTBD1, FADS6, MIR3682, CADM2, GEN1, MTX1, MYO19, C1D, KCNJ5, NUP54, EVX2, CRTAP, MIR4658, HGC6.3, HEATR6, BAHD1, MKLN1, APOC2,
ATG101, LOC100270746, MAGEB2, FBXO25, COL17A1, HBG1, MAPRE3, MRFAP1, MAP3K6, B3GNT2, MIR4710, ERVFRD-1, FOXS1, ATF5, C14orf93, MTRF1, MICU2, ABHD16B, MIR3677, MNS1, ACBD5, ABI3, DNAJC10, FMR1, KRT79,
CPD, LOC283332, DNAJC21, ATPSCKMT, ETFDH, FARSB, CYLD, ELOVL4, CYP46A1, MYB, KPNA6, MRPL18, EPB41L5, NDUFS5, IFITM10, MRPS14, ADIPOR1, HNRNPA2B1, NRDC, KRT36, LEMD2, DNAH2, ACVRL1, LTK, CREG1,
ARMH4, IRF2BP2, BTBD8, MBNL1, DLEU1, C14orf132, LOC100130417, DKK1, APOC1P1, LOC63930, LINC00511, FBXW9, LAMP1, CA6, LRRC61, LAD1, CASP4, TMT1A, H2BC18, ADGRE2, CDS2, ATP6V0CP3, COX7A2, EN2, MRPL23,
CHMP4C, ADCYAP1, CLUH, BRINP1, DEXI, BRDT, MIR4651, LOC100128573, KAT6B, NUMA1, MYO1F, ENOPH1, IKZF4, ACSF2, IRF2BPL, MIR1539, HIP1R, NUDT12, NPRL3, MTNR1B, AKAP11, LRRK2, CEBPG, LZTS3, CABP2,
ARHGEF39, MIR4462, GAS5, CCDC81, MIR345, DPYSL5, DSEL, ADGB, BIRC8, LRRC49, LOC344967, ALAS1, ALMS1, CARMN, C12orf71, ARHGEF7, GABBR2, DOCK1, C1QTNF2, GAGE2E, LUM, FKBP14, CYRIA, HSH2D, COL4A4,
MIR124-3, CAMKV, EBPL, AKAP13, LTN1, DCAF4, CCDC122, CCND3, ARV1, ATF2, BICDL3P, IQGAP1, METTL16, HOXC11, NOTO, GDF10, MRPS17, FOS, NPHS1, KCNJ8, NEK2, KHK, FSIP1, CD47, NXPH3,
GSTA4, GTF2H1, MT1E, GUCA2A, OLFM3, FITM2, ENPP3, SACK1A, MIR4478, MARS2, HMGXB3, CALY, MOSPD2, NEDD8, ATP6V0A1, HHIP, IRX2, MIR20A, MIR483, GNA12, IZUMO4, EFEMP1, GMEB1, GRB2, MIR409,
LINC01565, LOC374443, CRK, APCDD1L, KRTAP10-6, CCDC171, CRNDE, EIF3A, DDT, IMPA1, AASDH, FOXN4, GUCA2B, HVCN1, LYSMD1, NIBAN2, LRRC34, LARP4B, LY6K, ELL3, CXCL13, LOC401052, FOXP4, APPL2, GFM2,
POPDC1-AS1, CTNNA3, GAGE12F, BOP1, HIGD1A, FOXK1, CMTR2, ICA1, BHLHA9, CPT1B, CCDC69, C14orf119, IRGQ, BTN3A1, BPTF, CYC1, GPR20, CRTAM, CHMP4A, MRPL34, HOXD10, C15orf40, AKT1S1, LINC00115, ATP1A1-AS1,
CLEC12B, DCHS2, EXOSC8, INSL6, ARHGEF1, HTR1D, ISCA1, AVL9, FAM91A1, NDRG2, DTD2, LATS2, MIR4727, GEMIN5, EDNRB, CRY1, C17orf107, CDC6, MXI1, KLF8, CPXM2, TRAPPC14, IQCE, LYPD5, LMNB2,
CYMP, FRK, GLB1L, SNHG29, CHSY3, MT1A, CDC16, DECR1, EAF1, MBOAT1, MAP3K4, IFNGR2, OFD1, EIF3B, GRPEL1, ABCB4, EIF2S1, OGFOD2, EPS15, DOCK5, ACBD7, ADCY7, LALBA, FANK1, IFITM2,
NDUFB7, IGFBP1, GRIN2B, HSDL2, DCAF4L2, IFT80, ERCC1, MIR4442, ACAA1, H4C12, LETM2, KIT, NUDT22, BEND6, AXIN1, GFER, CHD1, FOXD1, C2CD4C, ASAH2B, NXF3, MYBL1, COX6B2, NAXD, DAPK3,
CHCHD6, OR8U3, AIFM3, EFNA5, MOB1A, GALR3, NUDT4, MIR766, TSPOAP1, INTS11, NT5C3B, NF2, DLG2, HOXC10, MIR497HG, KRTAP21-3, HSD17B10, COMMD8, KIFBP, SACK1B, ISG20L2, GNL3L, DIRAS1, LIM2, ALG12,
MIR4262, NPDC1, C8orf44, CNMD, ADPGK, KCNK6, KIF16B, METTL8, LOC100131635, TESMIN, FNBP4, MZF1, COX7A2L, INPPL1, CITED4, DNAH10, B4GALT2, ACOD1, HAPLN3, NUDT16L1, MIR1287, FPR1, ADK, CKAP5, CXCL14,
CDK19, FXYD7, IFT74, HOXA1, LAMP3, NTN1, NRBF2, IGFBPL1, HMBOX1, FDXR, LGALS2, ISY1, RTL6, LDB3, CBX7, AMT, ATP2A1, MIR184, MIR3154, CD244, AUTS2, LLGL1, WASHC5, KCNK1, GFAP,
CPA1, MRPS15, NLRP11, NXPH4, HSF2BP, C8G, AGPAT3, ACTR1B, AOX1, FYN, LEFTY1, BTC, ANKRD13C, ADAM12, C11orf87, CCDC106, MAP4, APPL1, COL22A1, MIR155, DHH, BICC1, LOC100630918, CARM1, DDX23,
EPHB4, MT2A, FGFR4, EIF4A3, ADAMTS7, BTBD7, MAP4K3, DYNC1I2, DUSP19, HCST, MIR3667HG, LMF2, GLOD4, MIR199A1, CYB5B, BCHE, DDX11, FADD, F3, CD99P1, INKA2, GRIN3B, EPHA6, LOC100192426, BCAR1,
TSLIG3A, DHPS, LOC100131655, ARID3A, AMER1, MRPL15, KCND1, ABRAXAS2, NOL8, IL21, CPS1-IT1, APOL2, CSDE1, NLGN4X, DOK6, GLRX5, GPRASP3, NR1I3, KIF22, ISCA2, KLHL35, GABRQ, MIR4781, FEZ2, CC2D1B,
MAP7, MYH11, MAFK, GPLD1, NFE2, CHRM2, AMD1, MFN1, EPB41, GRM6, FBXO15, CNN3, IFIT5, PIERCE1, GLS2, KDM3A, EPSTI1, FKBPL, CDYL2, AKT3, EHBP1L1, CXCL10, CALU, GPR108, AHI1-DT,
MIR19B1, CXCL12, HYLS1, AKAP8, COQ5, CFAP126, GYPC, KCNIP1, BACH2, NCAM2, LRIG2, CCDC107, ARHGAP42, LRRC37A3, ECRG4, LOC100287036, CCL2, DHODH, DYNLT3, ACP4, MTARC1, DISP1, CIPC, DKFZP434J0226, MAB21L2,
ZNF22-AS1, ICA1L, NUDT17, MRPL53, BAIAP2L2, CRIP2, ETFB, BMS1, MIR143, KLK3, IER3IP1, MAN2A1, DNLZ, PEX39, GLUD1, IDI1, COMMD3, LXN, OLFML3, KCNQ1OT1, IDO1, NCOA3, ING4, LOC100507377, FAM24A,
MIR4257, MLLT10, OGT, ABLIM1, LRBA, GGA3, H1-10, LINC00612, ECHDC1, GTSE1-DT, LIN7B, CADM1, LINC00471, CA5A, MIR133A2, MDH1B, C3AR1, AP3S1, MYCNOS, CYP26B1, HOXA10, CD200, MRGPRF, KIAA0319L, LGALS9C,
SPRING1, GALNT14, MIR3134, IRF8, LOC652276, FHIP2A, GPX7, LGSN, AKAP10, MIR7-2, EIF4ENIF1, KIF3B, DPP4, ARHGEF37, MIF4GD, GNL2, ANKRD18DP, CENPB, GPR15LG, LOC653712, LHFPL1, MC5R, DPH6, MIR3196, HTR1A,
C1orf210, LMX1A, ANKRD13D, MGMT, DHRSX, BEX3, EIF3E, FNDC3B, DMBT1, BLVRB, NSMCE3, FCRLB, C3orf70, GRK6, MMD, ATG9B, MIS18A, MAML1, IL7, MIR561, EMBP1, JAK1, KCNB2, NDUFA9, LINC01559,
EFNA4, HEATR5A, ACAT1, LINC00520, MKKS, C1QL4, BANF1, DTNA, MIR4754, MRPS30, C1S, ZNG1A, OR2AE1, GYPB, CPNE6, MLLT3, CLCNKB, ERCC6L2-AS1, MYH2, CRADD, LOC441242, HELB, BAGE5, LINC00685, CYBB,
CLEC7A, GAD2, INTS10, ADAMTS13, M1AP, FANCD2, LOC339166, MAP2K2, HSP90B1, MPV17, LINC00460, INCENP, CUTC, LONRF2, LRRFIP1, ABTB3, KHDRBS1, KCNMA1, MIR4646, BSDC1, LINC00051, MUS81, ARF6, ARPC5, IRAK2,
ACAT2, KCNA5, GEM, E2F8, AFAP1L2, CFAP70, NRP2, COL6A4P1, GPT2, DDX41, MFAP3, LINC02145, CENPH, SACK1C, LOC100130880, GPX2, IGSF21, FTO, MIR3190, CLPSL2, BRICD5, MRPL47, FKBP9, MAGEB3, SAXO6,
C21orf91, CRH, DERL2, FLJ44511, PRXL2B, FN1, MARK1, GALNT7, IFT25, DRC2, CLDN7, N4BP1, FGGY, CALHM2, MYOM1, FOXJ3, LINC00523, MYD88, EMC2, ALOX15, MED27, CEBPA, DDX56, NKRF, CAB39L,
ME3, OLA1, CCL1, LINC02381, FLVCR2, BLOC1S1-RDH5, LONRF3, ATAD3A, BCL2L14, HECTD3, AMPD2, AHSA2P, MPPE1, NYNRIN, ARL8B, GRB14, COL5A1, HOXC5, MCMDC2, AP4B1, GPR161, DYNLRB2, LIME1, CCDC121, FXR1,
ACAP2, FIGN, ECT2L, LINC00319, ACHE, RACK1, DAG1, CLDN1, WASHC2A, ANKH, ERAS, DKK2, F11, BCLAF1, BRD8, MIR632, MYBPH, GCKR, HAS1, MIR196A1, ARHGAP15, RTRAF, OPA1, NETO2, LINC02902,
BRF2, MIR155HG, NTN3, NXF2, ELMO3, CDK8, ITGA9, CCNO, CCDC14, HEY1, FDXACB1, DNAAF19, METTL2A, POGLUT2, GIMAP1-GIMAP5, CHCHD10, CDKL2, MIR4317, COL4A5, ADAMTS6, NOP56, MIR4740, CFAP107, NQO1, MIR1228,
MAN1A2, NDUFAF6, B9D2, ASL, NIPAL3, FAM222A, MIRLET7E, AP3B2, LOX, EPHA5, SACK1E, ETV6, MPI, ADAM23, GIMAP2, MAPK14, C19orf48P, VPS26C, MIR223, MIR320C1, KCNE4, ARL9, ANO10, NIBAN3, LARGE1,
MIR300, ITGB3BP, BIRC7, CLNS1A, ASB9, CPNE1, CALCR, NANOS2, MYO1H, NKX2-5, SHISAL2B, CSPG4, GLG1, MIR132, LOC100288181, CLCC1, DYDC2, MAP3K3, COL25A1, DPRX, AMN, CACNA1D, CERS6, CELA2A, CDC123,
CES5A, IL17RC, ASB7, CTXN2, EIF3L, HNRNPA3, CCDC34, MIR375, FKBP15, NOC2L, FBXO10, MAMSTR, IFNA2, LTBP1, FARSA, MIR3909, CFAP144, MIR1245A, HACL1, GSPT1, MYOD1, HNRNPF, CASZ1, EHD4, CERK,
CHLSN, EEF1G, IL11RA, GALNT8, KRIT1, MIR4526, ASB6, GSTP1, CLK3, ASCL2, IGDCC4, MIR4265, KNCN, LINC02389, ITGB1BP1, FLJ33534, ATP2B1, FAM163A, CARD8-AS1, MIER3, OR52A1, MIR1250, H3-3A, CCNP, CCDC148,
DHDDS, MPC2, MAD2L1BP, CD300C, HGS, LRRC26, GABBR1, ACTA1, MAP1B, EGFR, KYNU, OCSTAMP, DHCR24, DNA2, ASCC2, OR4D5, NDRG3, ARRDC4, DPY19L3, CLDN23, AK1, MMRN1, ANKRA2, DLK1, METTL14,
H2BC1, AKR1B15, ASAP1, MIR658, ARTN, LINC01548, ALDH1L2, HACD1, ITFG2, ASH1L, HES5, DRC10, CCR10, MUTYH, LOC100507634, DYDC1, KLK8, CEP15, ATP2B4, KLHL42, COL4A1, ENO3, ACADSB, MIR3126, CYCS,
KRTAP10-3, CYB5D2, COLEC12, CASP2, CCNY, AKTIP, AGFG2, CDKN2AIP, KIAA1210, OLFML2B, HSPE1, BUB1B, CAP1, CARD10, OR1E2, DDR2, HNRNPH2, AQP11, ANO2, CSNK1A1, HDAC3, MIR1470, GPR135, C1orf52, HSF1,
KLK14, GNG4, ATAD2B, DYRK1B, C1orf21, ATP5PB, CYB5R4, B4GALT3, MRPL35, HAR1B, UTP25, MARK2, INHBC, IFT122, GPR152, GPR37L1, H4C11, PPP3CA-DT, IKBIP, DHX32, NEIL1, OBSL1, CDK2, INTS4, GGNBP1,
KRTDAP, LOC286189, LDLRAD3, CSNK1G2, AGBL3, BATF, HMCN1, TCIM, GTPBP8, MRPL1, LMAN1L, LMNA, ETNK1, FBLN7, ARMCX2, HEATR5B, LDLRAD1, COL1A1, KRTAP4-11, CGAS, NLRP8, LPAR1, CUX1, CEP63, CDSN,
MAP9, ARC, CSF2, ADAM9, KNOP1, FCRL4, NIPBL, CHEK2P2, RTL8A, CEP76, NNMT, MPEG1, LOC100506314, CA11, CHST8, MIR1293, ITPKA, ITPR2, MMP9, MIR629, NTMT1, MAGI2-AS3, IL21R, CCNI2, CLVS2,
FOXN2, N4BP2, EEF1D, ITGA6, MRTFA, LINC00696, LRCH1, IAH1, KIAA2013, MATN3, NAGK, AVPI1, PRXL2A, FICD, ATG4D, IL32, FBXW7, ACSM3, COG4, KRT5, MAGED2, CX3CL1, DNASE2, MT1G, HMGA1P7,
HPF1, DMRTB1, ABCD1, HOOK1, ANKRD6, LILRA2, LOC100129620, CCL22, FUOM, DPEP1, ITM2A, LINC01551, PKD1L1-AS1, NR1H2, MIR1469, LTA4H, IL19, COL9A2, BRI3BP, CDK5RAP2, C15orf61, AFAP1-AS1, MIR1307, ISOC1, GANC,
FLJ25758, MIR4663, F2RL2, MAGEC2, FGL1, CA10, ISL1, CALR3, MED19, DNAJA1, MIR210, ADCY9, GLCCI1, COMP, POU2AF3, HDGFL3, DEK, DTX1, HIRIP3, MRPL45P2, DKC1, MIR33A, CGB5, KCTD2, CELF3,
CDKN3, KCNH2, HNRNPLL, JMJD6, GPR137C, CYP39A1, MIR626, MIR4437, DGUOK, HBG2, CSRNP1, LOC100129518, MIR10B, LPCAT3, DIXDC1, KIF24, ELP2, ATRN, WASHC2C, KCTD8, ETAA1, LINC00466, FHOD1, COX10, ESYT1,
CLYBL, IHH, LOC643923, FAM162B, MIR425, CDC42EP1, GLYATL1, FAM234B, GOLGA3, AIFM1, ABTB2, MGC16275, CDK3, KIF5C, RUBCN, KIF2C, DGKD, ANKRD36B, ATPAF1, SMIM26, H2BC15, ONECUT1, NMT2, MYPOP, ASCL4,
FOXA1, ACOT13, HAO2, CD96, KLF16, TEX44, CCDC9, FGF2, FBL, MIR4530, LOC100631378, EFL1, APCDD1, HCRT, HECTD1, ALG1, LOC283038, CDCA5, NAGPA, GPR180, CAMK2A, MAMDC4, DMRT2, MIR545, LSM2,
ADGRF1, CAAP1, FGFR1OP2, ACTL8, GGTLC2, MIR23AHG, FAM167B, NDUFA11, DNAJC16, F2R, LOC642846, CDKN1B, NOTCH1, B4GALT4, MIR452, ANXA11, F13A1, MAP2K7, TMEM266, BSPH1, LRRC43, BRD1, GNAI1, NFYC, FST,
CCDC7, CETN4P, DPEP2, CRYBG1, C10orf90, CFAP298, CEL, C14orf39, ASXL3, LOC439994, LOC400548, HK3, DNAL4, CFAP418, C6orf120, OR51T1, NAA40, BTNL2, F8A1, AP5B1, CPLX3, GNS, BIN1, HPGDS, DNAJC22,
LOC644554, DSCR9, MEIOC, MAIP1, DCUN1D4, BACE2, CREB3L2, ARMC7, LRR1, FFAR2, GSDME, FAM20A, MCAT, DNAJC5, MPO, GATA5, EIF2B5, CHORDC1, BMP1, CYP1A2, BAZ1A, ANKZF1, GOLGA7B, CPSF6, KRABD3,
MEOX2, DNAJA2, DCP1B, MIR661, CLINT1, FSTL1, GLMN, NR3C1, ESR1, MIR550B1, IPCEF1, MFNG, MIR4282, MSL3, MTMR9, MLH3, CMAS, LOC93622, BMPR1B, EDEM2, ERGIC3, KRT19, C2CD5, DPYD, AP4E1,
LSM11, MRPS9, C12orf75, LINC00469, SLC49A4, NRAS, ADGRD2, CDK17, HSPB8, FBXO40, FAM47E, IP6K1, MAPK8IP2, GABRB3, METTL4, BRD3, CCT6A, KCTD7, NPFF, ANXA7, APEX2, CTHRC1, DUSP3, EPB41L2, FBXL17,
MLLT6, NKIRAS2, DMRTC2, DENND2D, CBY1, DBX1, DPF3, BAZ2A, NSDHL, FAM135A, IL12RB1, MGC2889, CA12, LHX8, NPY1R, ANKAR, LRAT, CMAHP, MTHFD1, BTN2A1, ACTL10, CDH11, HBA1, NKPD1, GMFB,
APEX1, C17orf67, CTSF, MAPK9, MLXIPL, LMO2, CMPK2, NUCLEOLIN, BTD, LOC643201, MTFP1, KLHL33, CLGN, HDLBP, ANKRD17, FEV, MDM2, GLO1, CKAP2L, LST1, CALCOCO2, MEST, FOXI3, EGLN1, LRFN5,
CTXN1, CLEC4GP1, EIF4A1, CALB2, GIMAP3P, MAB21L4, CORO7, MEGF9, MUC5B, CPSF4, C9orf40, EFNB2, NOTUM, FMO5, NOC3L, CYP2A6, NUPR1, MCM6, EDRF1, NEIL3, ABCA12, BNIP5, CACTIN-AS1, AOC2, KMT2B,
NACA, FBXO22, DUT, CASC2, CLSPN, AGK, CCNF, FAM161A, HOXA11, DPY30, OASL, EPCAM, ABI2, KNTC1, MORN5, ATP11C, L3MBTL1, LIN28A, HINT1, GNL3, AURKC, KLF7, FASTKD2, ABHD12B, LINC00525,
MYL6, MIR1288, RIPOR1, CENPQ, HBM, DOLK, DUS2, ACADM, LOC100288842, IL10, FLJ43879, MGC27382, KLRC3, LINC02909, CRPPA, LRP6, MKX, FAM86B1, MARCHF6, EFTUD2, DPM3, CBS, DEFA6, ELMOD3, GCC1,
ACAD10, AR, FRMPD4, GRK4, INTS6L, C20orf144, NANOS1, C2orf78, CHCHD2, AKR1C1, MAP7D1, CPAMD8, DHX37, LBH, ACTR2, RAB5IF, APLNR, MEI1, KIAA1549L, RHEX, NPPA, DAP, NKX2-2, MICU3, ACSL4,
LINC02872, CEP83, HR, MSH5, ARMC6, MIR4696, CRYBB1, MIR2110, CDCA3, CCDC24, KLHL28, CFAP20DC, KRI1, MYLK3, GOLPH3L, MAGI1, NDUFB2, REX1BD, EIF3G, CSDC2, KCNAB2, AFDN, FAM78A, KIF6, MFN2,
ANKRD11, DTNB, EVC, GABPB2, NAV1, ADPRM, CRTC1, ETFBKMT, MIR589, MYDGF, CDC5L, FAH, CACNG1, CWC25, CCDC88C, MFSD11, HTR2B, MALL, CST9, C1orf74, HELT, KLHL38, APOA1, ELL, ALG2,
C11orf68, DELE1, MIR3180-4, CDH10, DPY19L4, GNAL, CEP131, DDIT4, KLRG2, LAMTOR4, ALOXE3, C19orf73, NRIP1, CD55, HPS4, MIR17HG, LOC100506688, CRBN, CXCL16, ABHD16A, LGALS4, BBS10, CIDEB, HGSNAT, B4GALNT3,
POFUT3, ABHD8, GUCY1A1, FAM138B, COL14A1, BMP3, AP1S3, FLRT2, ZNG1E, FKRP, MEF2B, GINS3, EYA4, MAGIX, HTR3D, AJM1, MIR4695, GPR68, MEMO1, DSG2, ITPA, IGFBP4, MORC2-AS1, MIR27B, CES1,
ARPC1A, AIRIM, ITGBL1, MRPL13, LOC100505795, MPV17L2, LOC90246, CD52, AOX2P, GREM2, HUS1B, NUDT19, FILIP1, INO80, MEPCE, GOPC, MIR139, GAPT, EPS8, NUDT13, C11orf96, MIR1322, GIGYF2, ARPC3, ATP5PF,
N4BP2L1, BPIFB2, CDH1, MIR4467, EFCAB8, MIR4681, LRRC59, ANKRD16, CLASRP, GNG7, MBP, AP1B1, MIR1227, MPRIP, DHRS4-AS1, EXD1, ANGPTL5, GTF2F1, ANO8, HHIPL1, GATA4, GNAS-AS1, MIR338, ADAT3, LMF1,
ACSF3, CCNDBP1, DBR1, MASP2, ITSN1, KIF21A, CNIH4, FAU, EXOC8, GSN, MIDEAS, MIR4648, GNB5, MED13, KRT77, HDGF, ENKUR, KIF21B, ATF6, INTS12, TSLIG2, PIERCE2, MCM10, LOC442497, EIF4EBP2,
OOSP1, C3orf38, ATOSA, CCR6, LANCL3, CHAT, ATP6V1H, NARS1, ENTREP2, FBXL19-AS1, ARHGAP8, ARSJ, KIF17, FBXO17, FXYD2, ABR, HTATIP2, BATF2, MIR33B, CDK1, MRPS10, CHRM1, COPS5, PLAAT1, MFSD8,
CTBP1, CORO1A, LOC401127, TEX55, ALCAM, NISCH, CUL7, H1-2, GPX8, FER, MYO6, LZTFL1, RAMAC, MORF4L2, B4GALNT4, ATL1, CNTN2, HDAC2, ACVR1, AQP10, AHCYL1, LAX1, MAFG, MECP2, MIR1206,
DHRS1, GJA1, FAM86C1P, GTSE1, ELOVL1, MMP23B, ASB3, HOTAIRM1, EIF1AY, GOLT1A, C5orf46, CCL16, MIR504, KCNS3, FOXO4, CXCR4, CELSR3, ABO, METAP2, FBXL2, ALG10B, ENTPD1, ERLEC1, ABCA7, C2CD4D,
MTHFSD, LIN37, MIR4773-1, GALNT12, IKZF1, BKGD, EXOC6, ARL2-SNX15, HBD, LOC285074, OAT, LSM10, EGLN2, LOC102288414, C18orf63, MAST4, KLHDC8A, MSMO1, DMGDH, EGFLAM, NFKB1, LOC100132891, CWC27, BIK, ATP10A,
CCDC167, EEF1A2, FRMD6, CPE, FIMP1, KDM5B, ISYNA1, OR2A14, COLGALT2, IFNAR1, ANXA1, CHST10, ALOX12, BRPF1, LCN2, GPRIN1, CYP2E1, MGST1, AUH, CEP97, CWF19L1, CHMP3, CARNMT1, GORAB, CACNB3,
NAA30, HIVEP2, MRPS24, CNNM1, CYREN, ANAPC1, TEKTL1, FREM3, GSE1, MAX, ECM2, CDK20, CDC42EP4, LOC100130705, KANSL1L, LKAAEAR1, KMT2C, OARD1, LAMA4, OR2J2, NUP210P1, CYSLTR1, CLCN4, GPBAR1, CDH5,
CIMAP2, FRAT1, AP3B1, MCM8, MIR199A2, BARX1, MAP7D3, LIF, ALKBH3, FBXO27, CHN2, NEK8, GIPC2, MTFR2, GLI4, BRINP2, MIR3189, MSANTD2, CSRNP3, MAGEC1, LIN52, C20orf96, GNG8, CAMK2G, GALK1,
FKBP1B, LOC100507140, GIMAP6, MIR1258, CENPI, MIR1185-1, LOC642852, LSM3, FGF6, C9orf163, CENPC, GABPB1, PWWP3B, EMC3, KDM8, ARHGAP32, FOXO1, BBS9, ANKHD1-EIF4EBP3, MIR194-1, CCDC162P, MEF2D, HLA-DQA1, CFAP410, ASPSCR1,
MIR601, HS3ST1, CTCFL, LCA5L, BCL11A, LOC730668, ADORA3, KRTAP10-12, ATOH7, MNT, NFXL1, CNOT10, CCDC32, CACNA1C, ACTMAP, C1QBP, FES, CREB3, GNA15, ACTG1, CLXN, CPNE2, ALDH2, DNAH7, JMJD7,
MIR4520-2, SRARP, FRA10AC1, BAIAP2L1, ICE2, MIR379, BAP1, CYTIP, GJC2, MIR138-1, LRRC20, CDK16, MIR943, ATOH8, DNAI2, LGALS12, C3orf18, GNPNAT1, DNAJB4, LINC00494, NELFA, KRT33B, HARS1, MIR181A2HG, CSMD3,
BAALC, CLUHP3, HMOX2, CPEB1, VMA22, CHTOP, AADAT, GRK3, GDF5, GALE, NTNG1, COL18A1, MIR542, KCNA4, MARCHF2, ILDR1, MIR3165, AKAP7, FRMPD1, VCF1, ADD1, CYP11B1, LOC440600, CLMN, GTF2IRD1,
ENY2, HMG20A, CNBD2, FPR3, DYNLT1, KRT16, HDGFL2, MBD3, CNTLN, APOLD1, KHSRP, CRYZL1, H2BC8, MRE11, RADX, MIR1208, ABCA15P, MIR548AE2, ERICH1, OTOAP1, CNP, OR2L13, HMGA2, MRPL54, L3MBTL3,
TNFRSF10A-DT, CFAP96, FGF12, MDH2, RFLNA, ECT2, MALAT1, CNR2, ARMC9, KDM7A, MAP3K9, ABCC1, CCDC91, ELK4, BUB1, CARD9, MIR3153, DMXL2, ANKRD13A, FAM162A, H2BC17, OR13J1, ASAP3, FNIP2, CNOT2,
MAD2L2, HPS6, EOLA2, IGF2BP3, ARHGEF28, BCO1, EIF3D, HIPK2, ESR2, MIR4497, MTA1, AHSA1, FOXQ1, ATL3, CHRNA9, LOC286367, MYLK-AS1, KLHL11, LTBP3, DENR, IL33R, LAPTM5, CALR, FAM9B, LOC100507156,
APOL1, KIF18A, IL9R, EXOC1, MECR, AFDN-DT, BTK, CACNA2D4, MYSM1, ADGRG3, EME1, MIR942, B3GNT4, HLA-DRB5, COQ9, GTSF1, HERC2P2, EXOC5, CCSER1, MYL12A, CDC27, DNAAF8, SLC71A2, GTF2H3, LINGO3,
KPNB1, MIR3664, NUBPL, DSTN, CEP128, EMC8, ARAP2, GCH1, NDUFB9, IL3RA, CNEP1R1, KPTN, ADAMTS12, IL27RA, CTRC, FBXO36, EXO5, MAT1A, MYBPC2, MIR595, MIR195, IGSF9B, MPND, MSANTD1, EID2B,
HTR7P1, COL20A1, CCDC144BP, GTF2A2, EIF4E3, LRP5, LOC100133315, SNHG32, MIR3659, KCNJ1, LINC03040, OR10J5, MIR4690, HSPB3, DOK1, DNAJB5, LGALS3BP, IDNK, CRELD1, NADK, GMFG, KIF9, DZANK1, GTPBP6, MTG1,
LOC728323, LTO1, AARS1, MIR205, BLK, ERBB2, AKT1, DNAJC9, HERC1, HSPA2, CHST14, IRGC, LOC153684, ILF3, CCR9, COL2A1, CBX5, DLEC1, GSTO2, LCAT, H3C1, DEGS2, EPO, BRD9, MIR34A,
EPAS1, ALDH18A1, MIR141, INO80E, MSX2, GNB2, LOC100506207, IFT20, ISM1, DDX52, PHETA2, GPATCH2L, LRRC27, CDH12, JADE2, EIF2A, C12orf56, CHST7, ANKRD2, KRTAP5-2, AIF1L, GSS, ARHGAP28, HNRNPM, CYP4F22,
CWC15, HELLS, ACP1, BOLA3, FAM151B, H2BP1, FNDC3A, BLNK, KDF1, NEMF, COPS2, GPR151, MAD1L1, LPAR5, MIR4281, MIR7-3HG, LOC100507651, LIG4, ASF1A, MCC, LACTB2, NPNT, BTN2A3P, ACSM4, IFFO2,
MIR1915HG, COL24A1, COG7, LOC653653, LOC642361, GNB1L, MRPS35, FFAR1, AREG, CLIC4, NDUFV2, IGF2BP2, H2AC13, DCXR, IFTAP, FBXW8, CHRNG, NPB, ERICH6B, DRC12, CEP20, PLPPR2, IFNLR1, ENTPD3-AS1, GPRC5A,
DGAT2L6, BCKDHA, NT5DC1, EIF5A2, FAT4, IFITM3, ATP7A, DNAJB1, ADAM15, CAHM, DHRS3, CPSF3, CATSPERG, DUSP15, FAM138D, NUP160, LOC100294362, GPR78, GRSF1, ABCG2, ADRB1, CHKA, IREB2, KIF14, EPDR1,
IQSEC2, DIAPH3, LOC283194, IFT88, GPN2, ASCL1, CENPBD1P, GLT8D2, INSRR, EPHA2, LRCH3, NLRP3, NHEJ1, FUT1, OLFM1, TLCD3A, ALX1, GSG1, GGCX, NRN1, CHRNA5, CINP, ELK3, PUDP, FCGRT,
CDRT15P3, FEZ1, ATP5F1A, NDUFA13, FAM120AOS, C3orf80, LAMB3, FOLH1, ADCY3, MSX2P1, CST6, IMPDH2, FTH1, ADSS2, KMT2D, CC2D2A, RELCH, CLSTN1, HEMK1, LOXL1, NUP62CL, NAV2-AS4, CD177, EDN1, JAML,
FGF3, COL4A2, IL12RB2, CTC1, KIF11, NINL, ATP5F1C, MED16, MIR298, HOXB2, ATP6V1G1, GET3, MINPP1, DDX42, MIR3939, CKMT1B, CEP290, ACTL6A, EPHX1, MX2, MCHR1, AK9, KYAT3, CGREF1, FOSL1,
NSMF, NPPB, OR14I1, ARF4, IGF2BP1, NDRG1, ACTN4, NMBR, ARMC8, AACSP1, COX11, NOB1, ANAPC15, CFAP97D1, DENND4A, FAM218A, DHX15, MIR3158-2, GALM, POPDC1, FIBCD1, CRAMP1, FEM1A, FRY, APOBEC3C,
INSYN1, CROT, CCT2, NUSAP1, NEK4, GLRX3, NR2F6, CYP2S1, MACROD2, FLOT1, MTMR14, LOC643339, KATNB1, MYL5, COL15A1, LINC00240, CLDN12, LOC100132146, ERMAP, APH1A, KTN1-AS1, MZT2A, LOC645513, GNA13, CAMKK2,
DRAXIN, KIF18B, FGFBP3, LYN, LOC100131347, GNAT3, EML2, MIR570, MED13L, C16orf95, HAS2, CFAP57, CARMIL3, MIR548Z, FNTA, ADORA1, RLIG1, KDM2B, C6orf132, MIR320B1, HOMER2, BSN, HINT2, LONP2, MAST3,
MSTO1, DNAJC25-GNG10, FAM114A1, FLJ22184, ALLC, BEND3, CYP3A5, INPP5D, ZNG1C, ASNS, ETV4, KRTAP4-8, MYBBP1A, HNRNPR, COXFA4L2, ATRX, MSL2, EIF5, CIAO2A, MIR371B, EPHX4, FTCDNL1, LOC148696, CLEC10A, TLE5,
CLIP2, FSTL5, MIR885, AQP5, KLF6, IGSF6, CCR4, DCLRE1A, DNAJB12, ACP3, FASN, BST1, LBX2, MYO3A, DFFA, EIF2AK2, DAAM2, NUDT4B, ADAM6, MARCHF7, NUP205, EID1, MAPK1, GP1BB, HIC1,
CTNNA2, ADCK2, DNAH9, EP300, ASB8, MTRNR2L1, CENPO, MIER2, ARHGAP27, LRRC63, ERAP2, PRMT2IP, ECE1, ANKRD49, ATP9B, IL5RA, HSPB2-C11orf52, DHRS4L2, FOXN3, AMBP, JAGN1, DOCK4, CDCA7, FCSK, CLDND1,
ANKRD13C-DT, NEK7, CD5, MT3, ARRDC5, CFL1, NT5M, ART3, FAS-AS1, AKAP19, FTL, MELK, LINC01194, HSF5, DHRS4, KDM1A, MEGF11, APOBEC3B, CELA3B, CCDC12, IARS2, IRS4, HOXB6, DCSTAMP, MAGEA12
